Gene list: TG(20:3(5Z,8Z,11Z)/18:1(11Z)/22:4(7Z,10Z,13Z,16Z))
Species: Homo sapiens
Database: Harmonizome dataset HMDB Metabolites of Enzymes
Link: http://www.hmdb.ca/metabolites/HMDB51040
Set type: metabolite
Association: protein-metabolite associations by manual literature curation
Measurement: association by literature curation

Genes (34):
DGAT1 MGLL APOA1 LIPC MOGAT2 CPT2 DGAT2 CD36 PNLIPRP2 APOA5 LIPE CPT1A LIPG CEL PNPLA3 MOGAT1 PLB1 LIPF LIPA PNLIP CES1 SLC27A1 APOE APOB APOA4
CPT1B LPL PNLIPRP1 MTTP P4HB MOGAT3 APOC3 CETP PNPLA4
